Organism: Rattus norvegicus
Source: Gene Ontology annotations
Aspect: biological process
Evidence codes: IBA biological aspect of ancestor; IEA electronic annotation; IMP mutant phenotype; ISO sequence orthology

Genes annotated directly (4):
- Nherf1 (NHERF family PDZ scaffold protein 1): involved in, ISO
- Pafah1b1 (platelet-activating factor acetylhydrolase 1b, regulatory subunit 1): involved in, IMP PMID:17618279
- Syne2: involved in, IBA; IEA; ISO
- Nudc: involved in, IMP PMID:9013770

Genes annotated directly: involved in, IBA (9):
- Tacc3 (transforming, acidic coiled-coil containing protein 3)
- Efcc1 (EF-hand and coiled-coil domain containing 1)
- Lmnb1 (lamin B1)
- Dync1h1 (dynein cytoplasmic 1 heavy chain 1)
- Lmna (lamin A/C)
- Lmnb2 (lamin B2)
- Clmn (calmin)
- Tacc2 (transforming, acidic coiled-coil containing protein 2)
- Dctn1 (dynactin subunit 1)

Genes annotated directly: acts upstream of or within, ISO (9):
Cdc42 Cdc42bpa Fhod1 Myh10 Ntn1 Ptk2 Slit1 Syne1 Tmem201

Further genes annotated to more specific terms (21):
- Actb (actin, beta)
- Actr10 (actin related protein 10)
- Actr1a (actin related protein 1A)
- Capza1 (capping actin protein of muscle Z-line subunit alpha 1)
- Capzb (capping actin protein of muscle Z-line subunit beta)
- Cep120 (centrosomal protein 120)
- Dctn2 (dynactin subunit 2)
- Dctn3 (dynactin subunit 3)
- Dctn4 (dynactin subunit 4)
- Dctn5 (dynactin subunit 5)
- Dctn6 (dynactin subunit 6)
- Dock7 (dedicator of cytokinesis 7)
- Get4 (guided entry of tail-anchored proteins factor 4)
- Hhex (hematopoietically expressed homeobox)
- Hook3 (hook microtubule-tethering protein 3)
- Kif1a (kinesin family member 1A)
- Pax6 (paired box 6)
- Pcm1 (pericentriolar material 1)
- Sun1 (Sad1 and UNC84 domain containing 1)
- Sun2 (Sad1 and UNC84 domain containing 2)
- Tacc1 (transforming, acidic coiled-coil containing protein 1)

GO term: nuclear migration
The directed movement of the nucleus to a specific location within a cell.
Identifier: GO:0007097
Synonyms: establishment of position of nucleus; nuclear movement; nuclear positioning; nucleus migration; nucleus positioning; positioning of nucleus
Parent terms: is a intracellular transport; is a nucleus localization; is a establishment of organelle localization
Child terms with annotated genes: interkinetic nuclear migration (10); nuclear migration along microtubule (16); nuclear migration along microfilament (2)
